# farnesylated protein binding (GO:0001918)

Organism: Homo sapiens
Source: miEAA, GO Annotations indirect mature

microRNAs (10):
hsa-miR-1281, hsa-miR-1915-3p, hsa-miR-2681-5p, hsa-miR-3615, hsa-miR-4485-5p, hsa-miR-4705, hsa-miR-4726-3p, hsa-miR-6764-5p, hsa-miR-6778-3p, hsa-miR-7153-3p
